Organism: Homo sapiens
Source: miEAA, miRTarBase mature

microRNAs (7):
hsa-miR-148b-3p hsa-miR-191-5p hsa-miR-373-3p hsa-let-7b-5p hsa-miR-30e-5p hsa-miR-34a-5p hsa-miR-124-3p

microRNA set: RPIA
